GO0016202 regulation of striated muscle tissue development
Rattus norvegicus, miEAA, miRWalk GO mature

microRNAs (1):
rno-miR-23b-3p
